Gene set: wavy vibrissae
Species: Mus musculus (genes given as human orthologs)
Database: Harmonizome dataset MPO Gene-Phenotype Associations
Description: undulations or a sinusoidal shape of the stiff hairs that project from the face around the nose of most mammals, and which act as touch receptors (Mammalian Phenotype Ontology, MP_0001279)
Link: http://www.informatics.jax.org/searches/Phat.cgi?id=MP:0001279
Set type: phenotype
Association: gene-phenotype associations from phenotyping studies of knockout mice
Measurement: association by various assays depending on phenotype

Genes (9):
LIPH CUX1 C8orf44-SGK3 FOXN1 DSG4 EGFR HR TGFA ATP7A
